Relations of Homo sapiens CHRNA5 in curated interaction databases, through Pathway Commons

CHRNA5 interacts with ADAMTS4 (BioGRID) [PMID 33961781]; ADGRG5 (IntAct/BioGRID) [PMID 28514442, 33961781]; ALPG (BioGRID) [PMID 33961781]; BRICD5 (BioGRID) [PMID 33961781]; C1QB (BioGRID) [PMID 33961781]; CANX (BioGRID) [PMID 9642271, 35271311]; CBLN4 (BioGRID) [PMID 33961781]; CDHR4 (BioGRID) [PMID 33961781]; CFC1 (BioGRID) [PMID 33961781]; CHRNA3 (IntAct) [PMID 8663494]; CHRNB2 (IntAct/BioGRID) [PMID 8663494, 33961781]; CHRNB4 (BioGRID/HPRD) [PMID 9655874, 33961781]; CHRND (BioGRID) [PMID 33961781]; CLGN (BioGRID) [PMID 33961781]; CMA1 (BioGRID) [PMID 33961781]; CNTNAP3 (BioGRID) [PMID 33961781]; CTSG (BioGRID) [PMID 33961781]; DEFA1 (IntAct/BioGRID) [PMID 28514442, 33961781]; DEFA1B (IntAct/BioGRID) [PMID 28514442, 33961781]; DEFB135 (BioGRID) [PMID 33961781]; EDN3 (BioGRID) [PMID 33961781]; EFNA2 (BioGRID) [PMID 33961781]; ENTREP1 (BioGRID) [PMID 26186194, 33961781]; EPHA7 (BioGRID) [PMID 33961781]; FMOD (BioGRID) [PMID 33961781].
CHRNA5 interacts with GGH (BioGRID) [PMID 33961781]; IL17F (BioGRID) [PMID 33961781]; IL5RA (BioGRID) [PMID 33961781]; KLK15 (BioGRID) [PMID 33961781]; LILRA5 (BioGRID) [PMID 33961781]; LY86 (BioGRID) [PMID 33961781]; LYNX1 (IntAct) [PMID 27460145, 27485575]; LYPD1 (BioGRID) [PMID 33961781]; LYPD6 (IntAct) [PMID 27344019]; LYZL1 (BioGRID) [PMID 33961781]; NCR3 (BioGRID) [PMID 33961781]; NDP (BioGRID) [PMID 33961781]; NXPH3 (BioGRID) [PMID 33961781]; OIT3 (BioGRID) [PMID 33961781]; P2RX2 (BioGRID) [PMID 33961781]; P2RX5 (BioGRID) [PMID 33961781]; PIEZO1 (BioGRID) [PMID 33961781]; PRG2 (BioGRID) [PMID 33961781]; RLN1 (BioGRID) [PMID 33961781]; SIRPD (BioGRID) [PMID 33961781]; SLAMF1 (IntAct/BioGRID) [PMID 28514442]; SRPK2 (IntAct) [PMID 23602568]; ST3GAL4 (BioGRID) [PMID 33961781]; TAFAZZIN (BioGRID) [PMID 33961781]; TGOLN2 (BioGRID) [PMID 35696571].
CHRNA5 interacts with TMEM30A (IntAct/BioGRID) [PMID 26186194, 28514442, 33961781]; TMEM87A (BioGRID) [PMID 33961781]; TRGV3 (BioGRID) [PMID 33961781]; TSHR (BioGRID) [PMID 33961781]; VEGFD (BioGRID) [PMID 33961781]; WNT10A (BioGRID) [PMID 33961781]; WNT3A (BioGRID) [PMID 33961781].